Organism: Mus musculus
Source: MSigDB 2026.2.Mm, GO molecular function

Members (29):
Ccnd3, Ccnh, Ccnk, Cdk1, Cdk10, Cdk11b, Cdk12, Cdk13, Cdk14, Cdk15, Cdk16, Cdk17, Cdk18, Cdk19, Cdk2, Cdk20, Cdk4, Cdk5, Cdk6, Cdk7, Cdk8, Cdk9, Cdkl1, Cdkl2, Cdkl3,
Cdkl4, Cdkl5, Mok, Vrk3

Gene set: GOMF_CYCLIN_DEPENDENT_PROTEIN_KINASE_ACTIVITY
cyclin-dependent protein kinase activity
Exact source: GO:0097472
